Organism: Drosophila melanogaster
Source: Gene Ontology annotations
Aspect: biological process
Evidence codes: IGI genetic interaction; IMP mutant phenotype

Genes annotated directly (53):
- CG46491 (uncharacterized protein): involved in, IMP PMID:20851182
- Su(H) (Suppressor of Hairless): involved in, IMP PMID:9806911
- sd (scalloped): involved in, IMP PMID:17110491
- al (aristaless): involved in, IMP PMID:15733670
- Sp1 (Sp1): involved in, IMP PMID:20585625
- N (Notch): involved in, IMP PMID:10357942; IMP PMID:10681430; IMP PMID:9806911
- Drak (Death-associated protein kinase related): involved in, IMP PMID:20573980
- fng (fringe): involved in, IMP PMID:9806911
- l(3)psg2 (lethal (3) persistent salivary gland 2): involved in, IMP PMID:24374353
- Delta (delta): involved in, IMP PMID:10357942; IMP PMID:11429287; IMP PMID:9806911
- vg (vestigial): involved in, IMP PMID:17110491
- CG43658 (uncharacterized protein): involved in, IMP PMID:20851182
- Mad (Mothers against dpp): involved in, IMP PMID:11290719
- wls (wntless): involved in, IMP PMID:16678096
- Sos (Son of sevenless): involved in, IMP PMID:20851182
- osa (osa): involved in, IMP PMID:19306864
- Exn (Ephexin): involved in, IMP PMID:20851182
- CG42674 (uncharacterized protein): involved in, IMP PMID:20851182
- RhoGAP5A (Rho GTPase activating protein at 5A): involved in, IMP PMID:20851182
- bowl (brother of odd with entrails limited): involved in, IMP PMID:14573519; IMP PMID:14597202
- Lim1 (LIM homeobox 1): involved in, IMP PMID:11003832
- rept (reptin): involved in, IMP PMID:24374353
- dally (division abnormally delayed): involved in, IMP PMID:15963974
- ds (dachsous): involved in, IMP PMID:16169485
- lbe (ladybird early): involved in, IGI with lbl PMID:17205126
- Ubx (Ultrabithorax): involved in, IMP PMID:12679108
- Ser (Serrate): involved in, IMP PMID:10357942
- RhoGAP68F (Rho GTPase activating protein at 68F): involved in, IMP PMID:20851182
- trio (trio): involved in, IMP PMID:20851182
- RhoGAP19D (Rho GTPase activating protein at 19D): involved in, IMP PMID:20851182
- TfAP-2 (Transcription factor AP-2): involved in, IMP PMID:11262225; IMP PMID:11262226; IMP PMID:17893729
- GEFmeso (Guanine nucleotide exchange factor in mesoderm): involved in, IMP PMID:20851182
- RhoGEF64C (Rho guanine nucleotide exchange factor at 64C): involved in, IMP PMID:20851182
- RhoGAP92B (Rho GTPase activating protein at 92B): involved in, IMP PMID:20851182
- Pak (p21-activated kinase): involved in, IMP PMID:24374353
- C15 (C15): involved in, IMP PMID:15733670
- ftz-f1 (ftz transcription factor 1): involved in, IMP PMID:21145504
- rn (rotund): involved in, IMP PMID:11874922
- btd (buttonhead): involved in, IMP PMID:20585625
- Med (Medea): involved in, IMP PMID:11290719
- Dll (Distal-less): involved in, IMP PMID:9303541
- RhoGAP15B (Rho GTPase activating protein at 15B): involved in, IMP PMID:20851182
- Poxn (Pox neuro): involved in, IMP PMID:11277402
- RhoGAP54D (Rho GTPase activating protein at 54D): involved in, IMP PMID:20851182
- RhoGAP16F (Rho GTPase activating protein at 16F): involved in, IMP PMID:20851182
- hyx (hyrax): involved in, IMP PMID:16630820
- hth (homothorax): involved in, IMP PMID:16778079
- lbl (ladybird late): involved in, IGI with lbe PMID:17205126
- RhoGAP71E (Rho GTPase activating protein at 71E): involved in, IMP PMID:20851182
- Cyp18a1 (Cytochrome P450 18a1): involved in, IMP PMID:21145504
- Pura (Puratrophin-1-like): involved in, IMP PMID:20851182
- Rho1 (Rho1): involved in, IMP PMID:24222713
- Gug (Grunge): involved in, IMP PMID:11874908; IMP PMID:17923093

Further genes annotated to more specific terms (17):
Bx tsr kto ovo tgo fj Su(dx) sob drm dysf Cdk8 CycC skd ss dve odd ap

GO term: imaginal disc-derived leg morphogenesis
The process in which the anatomical structures of a leg derived from an imaginal disc are generated and organized. A leg is a limb on which an animal walks and stands. An example of this is found in Drosophila melanogaster.
Identifier: GO:0007480
Parent terms: is a imaginal disc-derived appendage morphogenesis; is a post-embryonic appendage morphogenesis; part of leg disc morphogenesis
Child terms with annotated genes: imaginal disc-derived leg segmentation (23)
